Organism: Homo sapiens
Source: Probes & Drugs

Targets (4):
- FTL (ferritin light chain): biochemical pActivity 4.9
- ALDH1A1 (aldehyde dehydrogenase 1 family member A1): biochemical pActivity 4.85
- RORC (RAR related orphan receptor C): biochemical pActivity 4.45
- HPGD (15-hydroxyprostaglandin dehydrogenase): biochemical pActivity 4.75

Compound: WAY-616585
